KRT31
Homo sapiens, Harmonizome dataset Pathway Commons Protein-Protein Interactions

keratin 31, type I. The protein encoded by this gene is a member of the keratin gene family. As a type I hair keratin, it is an acidic protein which heterodimerizes with type II keratins to form hair and nails. The type I hair keratins are clustered in a region of chromosome 17q12-q21 and have the same direction of transcription. [provided by RefSeq, Jul 2008] (NCBI Entrez Gene Database, 3881)

Link: http://www.ncbi.nlm.nih.gov/gene/3881
Set type: interacting protein
Association: protein-protein associations from low-throughput or high-throughput protein-protein interaction data
Measurement: association by data aggregation

Genes (860):
AAK1, AAMP, AARS1, ABCF1, ACACA, ACACB, ACAT1, ACLY, ACOT13, ACTA2, ACTB, ACTBL2, ACTN4, ACTR3, ADSL, AFDN, AGL, AGO1, AGO2, AHNAK, AHSA1, AIMP2, AKR1C1, ALB, ALDH1B1,
ALDH3A2, ALDOA, ALYREF, ANK2, ANKFY1, ANP32B, ANXA1, ANXA2, AP2A1, AP2A2, AP2B1, AP2M1, APOBEC3C, ARF6, ARG1, ARHGEF1, ARL2, ARPC3, ARPC4, ATG12, ATG16L1, ATG2A, ATG2B, ATG3, ATG4B,
ATG7, ATN1, ATP5F1A, ATP5F1B, ATP5F1C, ATP5MK, ATP6V1B2, ATP6V1G2, ATXN2L, AURKA, AZGP1, BAG2, BAG5, BAG6, BAK1, BCL2L2-PABPN1, BMP2K, BROX, BZW2, C18orf32, C1QBP, CACYBP, CAD, CALM1, CALML3,
CALR, CAND1, CANX, CAP1, CAPZA1, CAPZB, CARM1, CBX3, CCT2, CCT3, CCT4, CCT5, CCT6A, CCT7, CCT8, CDC20, CDC25B, CDC42, CDC5L, CDCA4, CDK12, CDSN, CELF2, CFL1, CHTOP,
CKAP4, CKAP5, CKB, CLIC2, CLIC5, CLNS1A, CLPB, CLTB, CLTC, CLTCL1, CNN2, CNOT1, COMT, COPB1, COPE, CORO1B, CORO1C, CPNE1, CPSF6, CPSF7, CSNK2A1, CSNK2B, CSTA, CSTF1, CTPS1,
CTSA, CUL3, DAB2, DAP3, DAZAP1, DCD, DDX1, DDX17, DDX18, DDX21, DDX24, DDX3X, DDX47, DDX5, DDX6, DGAT2L7P, DGKB, DHX15, DHX30, DHX36, DHX9, DIAPH1, DIMT1, DLD, DLG3,
DLST, DNAJA1, DNAJB1, DNAJC10, DNPEP, DOK1, DOK7, DPF2, DSG1, DSG4, DSP, DUT, DYNC1LI1, EBNA1BP2, ECH1, ECPAS, EEF1A1, EEF1A2, EEF1B2, EEF1G, EEF2, EFTUD2, EIF2AK2, EIF2S3, EIF3B,
EIF3F, EIF3I, EIF3K, EIF4A1, EIF4H, EIF5, EIF5B, ELAVL1, ELF3, EMG1, ENO1, ENO2, EPB41, EPN1, EPRS1, EPS15, ERLIN2, ESYT1, ESYT2, EWSR1, EXOSC3, FABP4, FARSB, FAU, FDFT1,
FEN1, FERMT3, FLG2, FLNA, FLNB, FLNC, FLOT1, FLOT2, FN1, FSCN1, FTO, FTSJ3, FUS, FXR2, G3BP1, G3BP2, G6PD, GABARAP, GABARAPL2, GALE, GALK1, GAPDH, GAR1, GARS1, GART,
GDI1, GDI2, GFAP, GLA, GLRX3, GLUD1, GM2A, GMPS, GNAI3, GPC6, GPHN, GPI, GRPEL1, GRWD1, GSTK1, GSTO1, GSTP1, GTF3C3, GTPBP4, GUCY2F, GYG1, H1-10, H1-2, H1-4, H1-5,
H2AC1, H2AC4, H2AZ2, H2BC11, H2BC12L, H2BC13, H2BC21, H4C6, HACD3, HADHA, HADHB, HCFC1, HCFC2, HDAC1, HMGA1, HMGB1, HMGB2, HNRNPA0, HNRNPA1, HNRNPA2B1, HNRNPA3, HNRNPAB, HNRNPC, HNRNPD, HNRNPDL,
HNRNPF, HNRNPH1, HNRNPH2, HNRNPH3, HNRNPK, HNRNPL, HNRNPM, HNRNPR, HNRNPU, HNRNPUL1, HRNR, HSD17B10, HSP90AA1, HSP90AA2P, HSP90AB1, HSP90B1, HSPA1B, HSPA1L, HSPA4, HSPA4L, HSPA5, HSPA6, HSPA7, HSPA8, HSPA9,
HSPB1, HSPBP1, HSPD1, HSPE1, HSPG2, HSPH1, HYOU1, IDI1, IGF2BP1, IGF2BP3, IGF2R, ILF2, ILF3, ILK, IMPDH2, IPO4, IPO5, IQGAP1, IRGQ, IRS4, ITGA4, ITGA5, ITGAV, ITGB1, JUN,
JUP, KANK2, KARS1, KEAP1, KHSRP, KIDINS220, KPNA2, KPNB1, KRT1, KRT10, KRT13, KRT14, KRT16, KRT18, KRT2, KRT24, KRT27, KRT3, KRT32, KRT33B, KRT34, KRT35, KRT36, KRT5, KRT6A,
KRT6B, KRT6C, KRT71, KRT75, KRT76, KRT77, KRT78, KRT8, KRT80, KRT81, KRT82, KRT85, KRT9, KYAT3, LANCL1, LARP1, LASP1, LCP1, LDHA, LDHB, LGALS1, LGALS3BP, LGALS7B, LIN7A, LRBA,
LRRC15, LRRC59, LSM12, LSM2, LSM4, LSM6, LUC7L2, LYAR, MACF1, MAP1B, MAP4, MAP7, MAPRE1, MARS1, MATR3, MCCC1, MCCC2, MCM2, MCM3, MCM5, MCM6, MDH2, MDN1, MEPCE, MIF,
MKI67, MOG, MOV10, MPP1, MPP2, MRPL12, MRPL13, MRPS23, MRPS27, MRPS28, MRPS34, MRPS6, MRTO4, MSN, MTPN, MTREX, MYBBP1A, MYCBP, MYH10, MYH2, MYH4, MYH9, MYL12B, MYL4, MYL6,
NAA15, NAA38, NACA, NAP1L1, NAP1L4, NAPA, NAPG, NARS1, NAT10, NBR1, NCBP1, NDUFA2, NDUFA5, NDUFA9, NDUFAF3, NDUFS3, NDUFV2, NECAP2, NEDD4, NEK9, NFKB1, NHP2, NIPSNAP1, NIPSNAP2, NMD3,
NOC3L, NOM1, NOP2, NOP58, NPEPPS, NPM1, NSF, NUCLEOLIN, NUDT1, NUDT21, NUFIP2, NUP155, NUP205, NUP210, NUP88, OAT, OGT, OLA1, OTUD4, P4HB, PA2G4, PABPC1, PABPC4, PABPN1, PACS1,
PAFAH1B2, PAICS, PAIP2, PC, PCCA, PCCB, PCMT1, PCNA, PDAP1, PDCD10, PDCD5, PDCD6, PDHB, PDIA3, PDIA6, PDLIM5, PDXK, PEBP1, PELP1, PFKL, PFKP, PFN1, PFN2, PGAM2, PGAM5,
PGK1, PHB1, PHB2, PHGDH, PI4KA, PICALM, PKM, PKP1, PLEKHB2, PLOD1, PLOD3, PLRG1, POLR1C, POLR2C, POLR2E, PPIA, PPID, PPIH, PPP1CA, PPP1CC, PPP2CA, PPP2CB, PPP2R1A, PPP2R1B, PPP2R2B,
PPP3CB, PPP4C, PRDX1, PRDX2, PRDX3, PRDX4, PRDX6, PRKCB, PRKCI, PRKDC, PRMT1, PRMT5, PRPF19, PRPF3, PRPF31, PRPF38B, PRPF4, PRPF40A, PRPF6, PRPH, PRPS2, PRSS1, PSD4, PSMA2, PSMA5,
PSMA6, PSMB1, PSMB2, PSMB3, PSMB5, PSMC6, PSMD11, PSMD13, PSMG1, PSMG2, PSPC1, PTBP1, PTGES3, PUF60, PURA, PWP1, PYGL, QARS, QKI, R3HCC1, RAB10, RAB11B, RAB11FIP5, RAB1A, RAB24,
RAB35, RAB5C, RAB7A, RAC1, RAE1, RALY, RAN, RANBP2, RANBP6, RAP1B, RAP2B, RBBP4, RBM12, RBM25, RBM28, RBM34, RBM39, RBM4B, RBM7, RBMXL2, RCBTB1, RCC1, RCC2, RCN2, RECQL4,
RFC1, RFC2, RFC4, RNF40, RNH1, RO60, RPA1, RPA2, RPL10, RPL10A, RPL10L, RPL11, RPL12, RPL13, RPL13A, RPL14, RPL15, RPL17, RPL18, RPL19, RPL21, RPL22, RPL23, RPL23A, RPL24,
RPL27, RPL27A, RPL28, RPL29, RPL3, RPL30, RPL31, RPL34, RPL35, RPL35A, RPL36, RPL4, RPL5, RPL6, RPL7, RPL7A, RPL8, RPLP0, RPLP1, RPLP2, RPN1, RPS10, RPS11, RPS13, RPS14,
RPS15, RPS15A, RPS16, RPS17, RPS18, RPS19, RPS2, RPS20, RPS23, RPS24, RPS25, RPS26, RPS27L, RPS3, RPS4X, RPS5, RPS6, RPS7, RPS8, RPS9, RPTN, RRP1, RSL1D1, RSU1, RTCB,
RTRAF, RUVBL2, S100A7, S100A8, S100A9, SAR1A, SCRIB, SDHA, SEC22B, SEC23A, SEC23B, SEC24C, SEC61B, SELENBP1, SEPTIN2, SEPTIN9, SERBP1, SERPINB3, SERPINH1, SERTAD4, SET, SF1, SF3A3, SF3B1, SF3B4,
SFPQ, SGO2, SIK2, SIPA1, SKA1, SKA2, SKA3, SLC25A1, SLC25A12, SLC25A3, SLC25A5, SLC3A2, SMAP2, SMARCA4, SMARCB1, SMARCC1, SMARCC2, SMC1A, SMC4, SMCHD1, SNAP23, SND1, SNRNP200, SNRNP27, SNRNP70,
SNRPA, SNRPB, SNRPC, SNRPD1, SNRPD2, SNRPD3, SNRPE, SNRPF, SNRPG, SNU13, SPTAN1, SPTBN1, SPTLC2, SQSTM1, SRI, SRP14, SRSF1, SRSF10, SRSF11, SRSF2, SRSF3, SRSF4, SRSF5, SRSF7, SRSF9,
SSB, SSBP1, SSR4, ST13, STBD1, STIP1, STK38L, STOM, STON2, STRAP, STRBP, STX4, STXBP3, SUB1, SUGP2, SUPT5H, SYNCRIP, TAF15, TARDBP, TARS1, TBC1D2B, TCP1, TFAM, TFG, TFRC,
TGM1, TGM2, TGM3, THOC6, TIA1, TIAL1, TK1, TKT, TLN1, TMC1, TMEM160, TMPO, TNRC6B, TOP1, TPM3, TPR, TRA2A, TRAP1, TRIM21, TRIM28, TRIM45, TSLIG3A, TSR2, TTBK2, TTC4,
TTC9C, TTLL12, TUBA1A, TUBA1B, TUBA1C, TUBA4A, TUBB, TUBB1, TUBB4B, TUBB6, TUFM, TUT1, TUT4, TWF2, TXN, U2AF1, U2AF2, UBA5, UBA52, UBE2L3, UBE2M, UBE2N, UNC80, USP15, USP22,
USP39, USP8, VAPA, VASP, VCL, VIM, VPS26A, VPS28, VPS35, VSIG8, WBP2, WDR45, WDR5, WDR62, WDR77, XPO1, XRCC5, XRCC6, XRN2, YAE1, YBX1, YBX3, YES1, YTHDF2, YWHAB,
YWHAE, YWHAG, YWHAH, YWHAQ, YWHAZ, ZC3HAV1, ZCCHC8, ZNF638, ZW10, ZYX
